Organism: Caenorhabditis elegans
Source: WormEnrichr library Coexpression Predicted GO Biological Process 2018
Set type: genes predicted for the term from their co-expression with genes already linked to it

Genes (39):
apc-10, apc-11, ari-1.4, bud-31, C27H6.9, ccnk-1, cdk-1, cyn-10, dscc-1, eri-5, F40F8.11, fndc-1, gfl-1, gtf-2H2C, isy-1, kbp-2, lin-54, lsm-1, mals-1, mdt-20, metl-1, nse-4, orc-5, pcn-1, plk-1,
pmlr-1, prp-18, psf-1, psmd-9, rad-51, rfc-3, rfc-4, rpb-9, sds-22, ssup-72, sut-6, taf-13, tbp-1, Y38A10A.7

Gene list: U4 snRNA 3'-end processing (GO:0034475)
